# TG(24:1(15Z)/20:4(5Z,8Z,11Z,14Z)/20:5(5Z,8Z,11Z,14Z,17Z))

Organism: Homo sapiens
Source: Harmonizome dataset HMDB Metabolites of Enzymes
Set type: metabolite
Association: protein-metabolite associations by manual literature curation
Measurement: association by literature curation

Genes (34):
CETP, APOA4, CPT1A, SLC27A1, CES1, MOGAT1, P4HB, LIPF, APOB, APOA1, PNLIP, APOA5, PLB1, PNPLA4, PNLIPRP1, MOGAT2, MTTP, LIPA, MGLL, LPL, DGAT2, PNLIPRP2, MOGAT3, LIPE, CEL,
CD36, APOE, PNPLA3, APOC3, LIPC, LIPG, CPT2, CPT1B, DGAT1

Link: http://www.hmdb.ca/metabolites/HMDB52233
